Transcription factor: ZNF800 (zinc finger protein 800)
Species: Homo sapiens
Database: DoRothEA, low-confidence levels D and E
Confidence scale: A (highest, curated) to E (lowest, predicted from motifs or co-expression)

Confidence E, positive mode of regulation (778):
ABCE1, ABHD13, ABHD14A, ABHD17B, ABHD5, ABL2, ACBD3, ACER3, ACTR2, ADAM17, ADNP2, ADSS2, AFF4, AFG3L2, AGFG1, AGGF1, AGO2, AHCTF1, AIRIM, AKAP13, AKAP8, AKIRIN1, AKIRIN2, AKR7A2, ALKBH7,
AMD1, AMMECR1L, ANKHD1, ANKLE2, ANKRD12, ANKRD13C, ANKRD13C-DT, ANKRD17, ANKRD28, AP1G1, AP4E1, AP5M1, API5, AQR, ARAP2, ARF6, ARFGAP3, ARFGEF2, ARG1, ARID2, ARIH1, ARL13B, ARL5B, ARMC8, ATF6,
ATP11B, ATP11C, ATP13A3, ATP2B1, ATP5MC2, ATP5ME, ATP6V0A2, ATXN1L, ATXN7, AVL9, BACH1, BAG5, BAZ1A, BAZ2A, BCLAF1, BLOC1S6, BLTP3B, BNIP2, BNIP3L, BRAF, BRAP, BRIX1, BRWD3, BTAF1, BTBD1,
BTG3, BZW1, C11orf68, C2orf69, C3orf18, C5orf22, CAB39, CALM3, CAMSAP2, CAND1, CAPZA1, CARS1, CBFB, CBLB, CBLL1, CCDC47, CCDC59, CCNC, CCNH, CCNJ, CCNK, CCNL1, CCNT1, CCNYL1, CCT6A,
CD164, CDC27, CDC37L1, CDC42SE1, CDK12, CDV3, CEBPG, CEBPZ, CEP350, CFAP97, CHD1, CHD7, CHIC2, CHID1, CHSY1, CHUK, CLINT1, CLOCK, CLPX, CMTM6, CNOT1, COPB1, COPZ2, COQ10B, CPEB4,
CSNK1A1, CTF1, CUL1, CUL3, CUL4A, CUTA, CYLD, DAZAP2, DBF4, DCAF1, DCAF13, DCP1A, DCUN1D1, DDX18, DDX20, DDX21, DDX24, DDX3X, DDX46, DDX5, DDX52, DENND4A, DENND6A, DESI2, DGCR6L,
DHX15, DHX29, DHX32, DHX33, DHX36, DHX8, DIABLO, DICER1, DIMT1, DIS3, DKC1, DLG1, DMAC1, DNAJA2, DNAJB14, DNAJC2, DNAJC24, DNAJC25, DNAJC3, DNPH1, DNTTIP2, DR1, E2F3, EAF1, ECHS1,
ECPAS, EDEM1, EDNRB, EIF2AK3, EIF2S1, EIF5, ELF1, ELF2, ELL2, ELOA, EML4, ENTPD4, ENY2, EOGT, ERBIN, ERN1, ERVK3-1, ESCO1, ESF1, ETF1, ETV3, EXOC8, FAF2, FAM135A, FAM177A1,
FAM199X, FAM221A, FAM91A1, FANCI, FASTKD2, FASTKD5, FBXO28, FBXO30, FBXO38, FBXW2, FEM1C, FHIP2A, FNDC3B, FNIP2, FUBP3, FYRD1, FYTTD1, FZD6, G2E3, G3BP1, G3BP2, GABPB1, GAPVD1, GART, GCLM,
GFM1, GGNBP2, GLUL, GMPS, GNAI3, GNL2, GNL3, GOLT1B, GOSR1, GPATCH11, GPR137, GPR75, GRPEL2, GTF2B, GTF2H1, GTPBP4, H3-3B, HAT1, HAUS2, HAUS6, HCFC1R1, HDAC11, HEATR1, HECA, HECTD1,
HIF1A, HIGD2A, HIPK1, HIPK3, HIVEP1, HIVEP2, HNRNPF, HNRNPK, HOOK3, HS1BP3, HSPA13, HSPA14, ICE1, IFNGR1, IKZF5, IL1R1, IL6ST, INO80D, IRAK4, IREB2, ITCH, JOSD2, KAT6A, KCTD20, KCTD3,
KDM5A, KDM7A, KDSR, KIAA0040, KIAA1143, KIF2A, KIF5B, KLHL18, KLHL2, KPNA1, KRAS, KRR1, LARP1B, LARP4, LARP4B, LEMD3, LIN7C, LLPH, LRR1, LRRC20, LRRC40, LRRC58, LRRC8B, LSG1, LTN1,
LTV1, LUZP1, LYSMD3, MACROH2A1, MAK16, MAN2A1, MAP1LC3B, MAP2K4, MAP3K2, MAP4K5, MAPK1IP1L, MCMBP, MDM2, MEA1, MED1, MED13, MED6, MIB1, MIER1, MIER3, MKLN1, MOB1A, MOB4, MON1B, MORF4L2,
MOSMO, MPHOSPH10, MPI, MPND, MRPL32, MSRB2, MTA2, MTHFD2, MTMR1, MTMR6, MTMR7, MTMR9, MTPAP, MTRR, MYL6B, MYNN, MYSM1, MZT2A, MZT2B, NAA25, NAA30, NAA50, NAMPT, NAPG, NCBP2,
NCOA3, NCR3LG1, NDFIP2, NDUFA3, NDUFA8, NDUFB10, NDUFB11, NDUFB7, NDUFS7, NECAP1, NFKB1, NFX1, NIFK, NIP7, NIPBL, NKAPD1, NOC3L, NOL11, NOLC1, NOM1, NOP14, NOP16, NOP2, NOP58, NPAT,
NRAS, NRBF2, NRIP1, NSRP1, NSUN2, NUCLEOLIN, NUDCD1, NUDT21, NUFIP1, NUFIP2, NUP107, NUP133, NUP153, NUP155, NUP205, NUP50, NUP54, NUP58, NUP88, NUP98, NUS1, OPA1, OSBPL8, OST4, OTUD4,
OTUD6B, PABPC1, PACRGL, PAK2, PANK3, PCBD1, PCF11, PCGF6, PDCD2, PDE12, PDS5A, PDZD8, PELI1, PHF20L1, PHPT1, PIGA, PIGW, PIK3C2A, PIKFYVE, PITPNA, PITPNB, PLAA, PLEKHA3, PMVK, PNO1,
PNPLA8, POLR1F, POLR2B, POM121, POM121C, PP2D1, PPFIA1, PPHLN1, PPIL4, PPP1R15B, PPP1R2, PPP2CA, PPP4R1, PPP4R3A, PPP4R3B, PPP6C, PPP6R3, PPRC1, PPTC7, PRDM4, PRDX2, PRDX5, PRELID3B, PRKAA1, PRKCSH,
PROSER1, PRP4K, PRPF18, PRPF38B, PRPF4, PRPF40A, PRRC2C, PRRG1, PRXL2C, PSEN1, PSMA6, PSMC6, PSMD11, PSMD12, PSMD5, PSMD6, PSME4, PSMG1, PSPC1, PTPN1, PTPRE, PTRH2, PUM3, PURB, PUS7,
PWP1, PYROXD1, QDPR, QRICH1, QTRT2, RAB11A, RAB12, RAB18, RAB1A, RAB21, RAB22A, RAB27A, RAB5A, RABEP1, RABGGTB, RAF1, RALGAPB, RANBP2, RANBP9, RAP1B, RB1CC1, RBAK, RBBP6, RBBP8, RBM12,
RBM17, RBM27, RBM3, RBM44, RBM7, RBM8A, RBMXL1, RC3H2, RCOR2, REEP3, REL, REV3L, REXO1, RFWD3, RIC1, RIF1, RIOK1, RIOK3, RIPK1, RIPK2, RLIM, RMC1, RMP64, RNASEH1, RNF138,
RNF149, RNF32, RNF4, RNF6, RNFT1, RNMT, RO60, RP2, RPGR, RPRD1B, RPS6KA3, RPS6KB1, RRM2B, RRN3, RRP1B, RSBN1, RSPRY1, RSRC2, RTL8A, SAR1A, SAR1B, SBDS, SCAF11, SCAF4, SCAF8,
SCML1, SCYL2, SDAD1, SDE2, SEC16A, SEC22B, SEC23IP, SEC24A, SEC24B, SEH1L, SELENOI, SENP1, SERPINB8, SETX, SFPQ, SGPP1, SHOC2, SIL1, SIRT1, SLBP, SLC25A11, SLC25A32, SLC25A44, SLC25A46, SLC30A5,
SLC30A6, SLC30A7, SLC36A4, SLC37A3, SLC71A1, SLC71A2, SLK, SMC5, SMCHD1, SMNDC1, SMU1, SNAP23, SNIP1, SNRNP25, SNRPA1, SNW1, SNX4, SOCS4, SOS2, SPAG9, SPCS3, SPEN, SPIRE1, SPPL2A, SPRTN,
SPTLC1, SPTY2D1, SREK1, SRFBP1, SRP19, SRP72, SRSF10, SS18, STK17B, STK4, STX12, SUPT16H, SUPV3L1, SUSD6, SUZ12, SYNCRIP, TAF2, TAF4B, TAF9, TANK, TAOK1, TASOR2, TAX1BP1, TBC1D12, TBC1D15,
TBC1D23, TBK1, TCERG1, TCP1, TDG, TENT2, TENT4A, TERF2, TEX10, TFAM, TGFBRAP1, TGS1, THAP12, THAP8, THUMPD3, TIMM23B, TLK2, TM9SF3, TMED5, TMED7, TMEM165, TMEM248, TMEM256, TMEM33, TMEM87A,
TMF1, TMX1, TMX3, TNKS2, TOMM20, TOP1, TOPBP1, TOR1A, TP53BP2, TP53RK, TPP2, TRA2B, TRAPPC10, TRAPPC8, TRIM33, TRIP12, TRMT6, TRNT1, TSR1, TSR3, TSTD2, TTLL1, TTPAL, TUBB1, TUT7,
TVP23B, TWF1, TXLNG, UAP1, UBA2, UBAP2L, UBE2D3, UBE2J1, UBE2K, UBE2W, UBLCP1, UBP1, UBQLN1, UBR7, UBXN4, UCHL5, UFM1, UGCG, UGGT2, UHMK1, URB2, USP1, USP10, USP14, USP15,
USP16, USP3, USP38, USP42, USP6NL, USP7, USP8, UTP11, UTP15, UTP18, UTP3, VCPIP1, VKORC1, VMA21, VPS26A, VPS54, VTI1A, WAPL, WASHC4, WBP11, WDR12, WDR26, WDR3, WDR36, WDR43,
WRN, WTAP, XPO4, XRN1, XRN2, YES1, YLPM1, YME1L1, YRDC, YTHDC2, YTHDF1, YTHDF2, YTHDF3, YY1, ZBTB11, ZBTB2, ZBTB21, ZBTB24, ZBTB33, ZBTB35, ZBTB43, ZBTB6, ZC3H12C, ZC3H15, ZFAND6,
ZFP91, ZKSCAN8, ZNF12, ZNF121, ZNF207, ZNF217, ZNF267, ZNF317, ZNF35, ZNF367, ZNF394, ZNF432, ZNF451, ZNF507, ZNF562, ZNF575, ZNF587B, ZNF639, ZNF654, ZNF655, ZNF670, ZNF770, ZNF773, ZNF791, ZNF805,
ZNG1A, ZPR1, ZUP1
